Organism: Gallus gallus
Source: Gene Ontology annotations
Aspect: biological process
Evidence codes: IBA biological aspect of ancestor; IEA electronic annotation

Genes annotated directly (1):
- E1BRA4: involved in, IBA; IEA

Further genes annotated to more specific terms (115):
KATNIP, TWF2, GAP43, NEURL1, LOC107050775, CDC42EP3, WASF2, RIPOR2, RAB10, DEF8, COBL, RAB11A, IFT20, NCKAP1, ABI3, KIF9, RAP2A, LUZP1, TENM1, ABITRAM, MNS1, CEP135, NRP1, TRPM2, MCIDAS,
DOCK11, SH3YL1, PODXL, STK26, MYO3A, FNBP1L, ATG3, FMR1, CUL3, RAB7L1, CDC42EP2, ANLN, RAC2, KCTD17, DCDC2, RABL3, LIMA1, ARPC2, FER, MYO3B, CCP110, MPHOSPH9, WDR44, CEP97, MIEN1,
EVI5L, MYO10, TBC1D30, KCTD10, SEPTIN7, RAC1, CAV1, TENM2, RCC2, ARHGAP24, CDC42EP4, RAP1GAP1, CDC42EP1, RALA, PIK3R1, RAB17, MAPK15, RBX1, EPS8L2, HCK, KANK1, KIF24, CEP128, TRIM32, NDEL1,
RHOQ, TESK1, PFN2, RLTPR, ZMYND10, CDK10, CYFIP1, RAPGEF2, PLCE1, CROCC, A0A8V0YN14, SEPTIN9, A0A3Q2UD49, ATP8B1, P2RX7, CCDC88A, IFT140, GPM6A, HRAS, C15orf62, ODF2, PALM, WRAP73, MSTN, STAP1,
CDC42, RAPGEF6, GDI1, SLIT2, PLPPR5, ARF6, DMTN, TAPT1, TCTEX1D2, RAB11FIP3, YAP1, TBC1D7, EPHA2, TNIK, IFT88

GO term: regulation of cell projection assembly
Any process that modulates the rate, frequency, or extent of cell projection assembly.
Identifier: GO:0060491
Parent terms: is a regulation of cell projection organization; is a regulation of cellular component biogenesis
Regulates: regulates cell projection assembly
Child terms with annotated genes: regulation of plasma membrane bounded cell projection assembly (115)
